PMC4010419-pone.0095307.s004.xls-up genes-ID
Homo sapiens, Enrichr library Rummagene signatures

Study: PMC4010419
Set type: gene sets mined from supplementary tables of open-access papers
Resource: https://rummagene.com/

Labelled up (143):
- AATF (apoptosis antagonizing transcription factor)
- ACSS3 (acyl-CoA synthetase short chain family member 3)
- ACTL6A (actin like 6A)
- AIDA (axin interactor, dorsalization associated)
- AKIRIN2 (akirin 2)
- AKR1C1 (aldo-keto reductase family 1 member C1)
- AKR1C2 (aldo-keto reductase family 1 member C2)
- AKR1C3 (aldo-keto reductase family 1 member C3)
- AKR1C4 (aldo-keto reductase family 1 member C4)
- ALDH3A1 (aldehyde dehydrogenase 3 family member A1)
- ALYREF (Aly/REF export factor)
- ANXA2 (annexin A2)
- ANXA2P2 (annexin A2 pseudogene 2)
- ARPC5 (actin related protein 2/3 complex subunit 5)
- ASPSCR1 (ASPSCR1 tether for SLC2A4, UBX domain containing)
- AXIN2 (axin 2)
- BAG3 (BAG cochaperone 3)
- BMP4 (bone morphogenetic protein 4)
- BOP1 (BOP1 ribosomal biogenesis factor)
- BZW2 (basic leucine zipper and W2 domains 2)
- CASC3 (CASC3 exon junction complex subunit)
- CCT3 (chaperonin containing TCP1 subunit 3)
- CCT4 (chaperonin containing TCP1 subunit 4)
- CCT6A (chaperonin containing TCP1 subunit 6A)
- CDC123 (cell division cycle 123)
- CEMIP2 (cell migration inducing hyaluronidase 2)
- CIZ1 (CDKN1A interacting zinc finger protein 1)
- CKS2 (CDC28 protein kinase regulatory subunit 2)
- CNIH4 (cornichon family member 4)
- COL4A1 (collagen type IV alpha 1 chain)
- COPA (coat protein complex I subunit alpha)
- CRTAP (cartilage associated protein)
- CS (citrate synthase)
- CTNNB1 (catenin beta 1)
- DHX9 (DExH-box helicase 9)
- DRG1 (developmentally regulated GTP binding protein 1)
- DSP (desmoplakin)
- DUSP23 (dual specificity phosphatase 23)
- EHMT2 (euchromatic histone lysine methyltransferase 2)
- EIF2B4 (eukaryotic translation initiation factor 2B subunit delta)
- EXOSC4 (exosome component 4)
- FASN (fatty acid synthase)
- FBL (fibrillarin rRNA 2'-O-methyltransferase)
- FBXO31 (F-box protein 31)
- GLRX2 (glutaredoxin 2)
- GLUL (glutamate-ammonia ligase)
- GM2A (ganglioside GM2 activator)
- GNL3 (G protein nucleolar 3)
- GNPAT (glyceronephosphate O-acyltransferase)
- GORASP2 (golgi reassembly stacking protein 2)
- GPAA1 (glycosylphosphatidylinositol anchor attachment 1)
- GPX2 (glutathione peroxidase 2)
- H1-2 (H1.2 linker histone, cluster member)
- HABP4 (hyaluronan binding protein 4)
- HGS (hepatocyte growth factor-regulated tyrosine kinase substrate)
- HMGA1 (high mobility group AT-hook 1)
- HNRNPU (heterogeneous nuclear ribonucleoprotein U)
- HSF1 (heat shock transcription factor 1)
- HSP90AB1 (heat shock protein 90 alpha family class B member 1)
- HSP90AB3P (heat shock protein 90 alpha family class B member 3, pseudogene)
- HSPB1 (heat shock protein family B (small) member 1)
- HSPH1 (heat shock protein family H (Hsp110) member 1)
- HTATIP2 (HIV-1 Tat interactive protein 2)
- IFNGR1 (interferon gamma receptor 1)
- IGFBP2 (insulin like growth factor binding protein 2)
- IGSF8 (immunoglobulin superfamily member 8)
- IK (IK cytokine)
- IMPDH2 (inosine monophosphate dehydrogenase 2)
- IPO4 (importin 4)
- KPNA2 (karyopherin subunit alpha 2)
- KRTCAP2 (keratinocyte associated protein 2)
- LAMC1 (laminin subunit gamma 1)
- LCN2 (lipocalin 2)
- LIN7A (lin-7 cell polarity scaffold A)
- LPIN1 (lipin 1)
- LSM2 (LSM2 homolog, U6 small nuclear RNA and mRNA degradation associated)
- MAF1 (MAF1 negative regulator of RNA polymerase III)
- MCM5 (minichromosome maintenance complex component 5)
- MDK (midkine)
- MIF (macrophage migration inhibitory factor)
- MRPS23 (mitochondrial ribosomal protein S23)
- MTX1 (metaxin 1)
- NAA20 (N-alpha-acetyltransferase 20, NatB catalytic subunit)
- NARF (nuclear prelamin A recognition factor)
- NELFE (negative elongation factor complex member E)
- NHP2 (NHP2 ribonucleoprotein)
- NKD1 (NKD inhibitor of Wnt signaling pathway 1)
- NOTUM (notum, palmitoleoyl-protein carboxylesterase)
- NPM1 (nucleophosmin 1)
- NSMCE2 (NSE2 SUMO ligase component of SMC5/6 complex)
- OXLD1 (oxidoreductase like domain containing 1)
- PEA15 (proliferation and apoptosis adaptor protein 15)
- PES1 (pescadillo ribosomal biogenesis factor 1)
- PLVAP (plasmalemma vesicle associated protein)
- PPM1G (protein phosphatase, Mg2+/Mn2+ dependent 1G)
- PREB (prolactin regulatory element binding)
- PRMT5 (protein arginine methyltransferase 5)
- PSMD4 (proteasome 26S subunit ubiquitin receptor, non-ATPase 4)
- PUF60 (poly(U) binding splicing factor 60)
- RBM34 (RNA binding motif protein 34)
- RHBG (Rh family B glycoprotein)
- RNF43 (ring finger protein 43)
- RNF44 (ring finger protein 44)
- RPS2 (ribosomal protein S2)
- RRS1 (regulator of ribosome synthesis 1)
- RUVBL1 (RuvB like AAA ATPase 1)
- SCAMP3 (secretory carrier membrane protein 3)
- SCD (stearoyl-CoA desaturase)
- SF3B4 (splicing factor 3b subunit 4)
- SH3BP5L (SH3 binding domain protein 5 like)
- SHISA4 (shisa family member 4)
- SLC22A23 (solute carrier family 22 member 23)
- SMARCC1 (SWI/SNF related BAF chromatin remodeling complex subunit C1)
- SMYD2 (SET and MYND domain containing 2)
- SND1 (staphylococcal nuclease and tudor domain containing 1)
- SNRPC (small nuclear ribonucleoprotein polypeptide C)
- SPON2 (spondin 2)
- SPP1 (secreted phosphoprotein 1)
- SRXN1 (sulfiredoxin 1)
- STIP1 (stress induced phosphoprotein 1)
- STMN1 (stathmin 1)
- TAGLN2 (transgelin 2)
- TBX3 (T-box transcription factor 3)
- TCEAL9 (transcription elongation factor A like 9)
- THY1 (Thy-1 cell surface antigen)
- TKT (transketolase)
- TMEM101 (transmembrane protein 101)
- TOMM20 (translocase of outer mitochondrial membrane 20)
- TPM3 (tropomyosin 3)
- TRIM24 (tripartite motif containing 24)
- TSKU (tsukushi, small leucine rich proteoglycan)
- TTLL12 (tubulin tyrosine ligase like 12)
- TUBA1B (tubulin alpha 1b)
- TUBB (tubulin beta class I)
- TXNRD1 (thioredoxin reductase 1)
- UBAP2L (ubiquitin associated protein 2 like)
- UBD (ubiquitin like modifier D)
- UBE2S (ubiquitin conjugating enzyme E2 S)
- UBQLN4 (ubiquilin 4)
- VARS1 (valyl-tRNA synthetase 1)
- VPS72 (vacuolar protein sorting 72 homolog)
- ZNF503 (zinc finger protein 503)
- ZNF687 (zinc finger protein 687)
